Organism: Danio rerio
Source: FishEnrichr library GO Biological Process GeneRIF
Set type: genes linked to the term through PubMed papers that mention both

Genes (13):
hmgcs1, sox10, zic2a, 192346, ltk, gli1, sox5, ptk2ab, tfap2a, gper1, shha, mitfa, cyp26b1

Set: regulation of neural crest formation (GO:0090299)
